# Meis2 (Meis homeobox 2)

Organism: Mus musculus
Source: RegNetwork

Targets (9):
Tcf3 Hoxa9 Pax6 Pbx1 Pbx3 Hoxa13 Pbx2 Emx1 Pbx4
